acyl binding
Rattus norvegicus, Gene Ontology annotations

Binding to an acyl group, any group formally derived by removal of the hydroxyl group from the acid function of a carboxylic acid.

Identifier: GO:0000035
Parent terms: is a small molecule binding
Aspect: molecular function
Evidence codes: IBA biological aspect of ancestor

Genes annotated directly (2):
- ENSRNOG00000070521: enables, IBA
- Ndufab1 (NADH:ubiquinone oxidoreductase subunit AB1): enables, IBA
